DNA topoisomerase type II (double strand cut, ATP-hydrolyzing) complex
Sus scrofa, Gene Ontology annotations

Complex that possesses DNA topoisomerase II (double strand cut, ATP-hydrolyzing) activity.

Identifier: GO:0009330
Parent terms: is a catalytic complex
Aspect: cellular component
Evidence codes: IEA electronic annotation

Genes annotated directly (2):
- TOP6BL (TOP6B like initiator of meiotic double strand breaks): part of, IEA
- TOP2A (DNA topoisomerase II alpha): part of, IEA
